Organism: Homo sapiens
Source: miEAA, NPInter mature

microRNAs (35):
- hsa-miR-1-3p
- hsa-miR-1226-3p
- hsa-miR-1236-3p
- hsa-miR-1244
- hsa-miR-1257
- hsa-miR-1270
- hsa-miR-1276
- hsa-miR-1299
- hsa-miR-149-3p
- hsa-miR-190a-5p
- hsa-miR-1976
- hsa-miR-206
- hsa-miR-218-1-3p
- hsa-miR-224-3p
- hsa-miR-3064-5p
- hsa-miR-3126-3p
- hsa-miR-3131
- hsa-miR-3148
- hsa-miR-3197
- hsa-miR-485-3p
- hsa-miR-548g-3p
- hsa-miR-567
- hsa-miR-576-3p
- hsa-miR-577
- hsa-miR-583
- hsa-miR-611
- hsa-miR-613
- hsa-miR-634
- hsa-miR-636
- hsa-miR-6504-5p
- hsa-miR-655-3p
- hsa-miR-656-3p
- hsa-miR-760
- hsa-miR-875-3p
- hsa-miR-96-3p

microRNA set: CNTNAP2
